microRNA set: negative regulation of intracellular steroid hormone receptor signaling pathway (GO:0033144)
Species: Rattus norvegicus
Database: miEAA, GO Annotations indirect mature

microRNAs (3):
- rno-miR-141-3p
- rno-let-7d-3p
- rno-miR-133a-5p
